GO term: RNA folding chaperone
Species: Mus musculus
Database: Gene Ontology annotations
Description: Binding to an RNA or an RNA-containing complex to assist the folding process.
Identifier: GO:0140691
Parent terms: is a molecular_function
Aspect: molecular function
Evidence codes: EXP inferred from experiment; IBA biological aspect of ancestor; IDA direct assay; IEA electronic annotation; ISO sequence orthology

Genes annotated directly (7):
- Mcat (malonyl CoA:ACP acyltransferase (mitochondrial)): enables, IEA; ISO
- Mterf4 (mitochondrial transcription termination factor 4): enables, IEA; ISO
- Eral1 (Era like 12S mitochondrial rRNA chaperone 1): enables, IEA; ISO
- Imp4 (IMP4, U3 small nucleolar ribonucleoprotein): enables, IBA
- Alyref (Aly/REF export factor): enables, EXP PMID:12809490
- Wrap53 (WD repeat containing, antisense to Trp53): enables, IDA PMID:29804836; IEA; ISO
- Noa1 (nitric oxide associated 1): enables, IBA; IEA; ISO
